Set: myb
Organism: Homo sapiens
Source: Harmonizome dataset GeneRIF Biological Term Annotations
Set type: biological term
Association: gene-biological term associations from literature-supported statements describing functions of genes
Measurement: association by literature curation
v-myb avian myeloblastosis viral oncogene homolog. This gene encodes a transcription factor that is a member of the MYB family of transcription factor genes. The protein contains three domains, an N-terminal DNA-binding domain, a central transcriptional activation domain and a C-terminal domain involved in transcriptional repression. This protein plays an essential role in the regulation of hematopoiesis and may play a role in tumorigenesis. Alternative splicing results in multiple transcript variants. [provided by RefSeq, Jun 2009] (NCBI Entrez Gene Database, 4602)

Genes (31):
KAT6A, CSNK2A1, CCND2, KDM4B, SIN3A, MYB, SNAPC4, CDK4, FOXM1, MIR34A, HBE1, MLH1, WDR36, STK17B, CEBPA, NMU, MIR16-1, MIR15A, KLF1, SKI, PDCD4, TAL1, TP53, HBS1L, NFIB,
ESR1, FLT3, MYBBP1A, SIRT1, MIR155, IL33
